Organism: Homo sapiens
Source: miEAA, miRTarBase mature

microRNAs (2):
- hsa-miR-204-5p
- hsa-miR-93-3p

microRNA set: HACL1
